Organism: Xenopus tropicalis
Source: Gene Ontology annotations
Aspect: molecular function
Evidence codes: IBA biological aspect of ancestor; IEA electronic annotation

Genes annotated directly (5):
- atp13a1 (ATPase type 13A1): enables, IBA
- atp7b (ATPase, Cu++ transporting, beta polypeptide): enables, IEA
- LOC116406486 (probable cation-transporting ATPase 13A4): enables, IBA
- atp7a (ATPase copper transporting alpha): enables, IEA
- atp13a5l.3 (ATPase type 13A5 like gene 3): enables, IEA

Genes annotated directly: enables, IEA; IBA (8):
atp13a5, LOC100494846, atp13a2, atp13a4, atp13a3, atp13a5l.2, atp13al, atp13a5l

Further genes annotated to more specific terms (39):
- atp12al (ATPase, H+/k+ transporting, nongastric, alpha polypeptide like)
- atp1a1 (ATPase Na+/K+ transporting subunit alpha 1)
- atp1a2 (ATPase, Na+/K+ transporting, alpha 2 polypeptide)
- atp1a3 (ATPase, Na+/K+ transporting, alpha 3 polypeptide)
- atp2a1 (ATPase, Ca++ transporting, cardiac muscle, fast twitch 1)
- atp2a2 (ATPase, Ca++ transporting, cardiac muscle, slow twitch 2)
- atp2a3 (ATPase sarcoplasmic/endoplasmic reticulum Ca2+ transporting 3)
- atp2b1 (ATPase, Ca++ transporting, plasma membrane 1)
- atp2b2 (ATPase plasma membrane Ca2+ transporting 2)
- atp2b3 (ATPase, Ca++ transporting, plasma membrane 3)
- atp2b4 (ATPase plasma membrane Ca2+ transporting 4)
- atp2c1 (ATPase, Ca++ transporting, type 2C, member 1)
- atp2c2 (ATPase, Ca++ transporting, type 2C, member 2)
- atp4a (ATPase H+/K+ transporting subunit alpha)
- atp6v0a1 (ATPase, H+ transporting, lysosomal V0 subunit a1)
- atp6v0a2 (ATPase H+ transporting V0 subunit a2)
- atp6v0a4 (ATPase H+ transporting V0 subunit a4)
- atp6v0b (ATPase, H+ transporting, lysosomal 21kDa, V0 subunit b)
- atp6v0c (ATPase, H+ transporting, lysosomal 16kDa, V0 subunit c)
- atp6v0d1 (ATPase, H+ transporting, lysosomal 38kDa, V0 subunit d1)
- atp6v0d2 (ATPase, H+ transporting, lysosomal 38kDa, V0 subunit d2)
- atp6v0e1 (ATPase, H+ transporting, lysosomal 9kDa, V0 subunit e1)
- atp6v0e2 (ATPase, H+ transporting V0 subunit e2)
- atp6v1a (ATPase H+ transporting V1 subunit A)
- atp6v1al (ATPase, H+ transporting, lysosomal 70kDa, V1 subunit A like)
- atp6v1b1 (ATPase H+ transporting V1 subunit B1)
- atp6v1b2 (ATPase, H+ transporting, lysosomal 56/58kDa, V1 subunit B2)
- atp6v1c1 (ATPase, H+ transporting, lysosomal 42kDa, V1 subunit C1)
- atp6v1c2 (ATPase, H+ transporting, lysosomal 42kDa, V1 subunit C2)
- atp6v1d (ATPase, H+ transporting, lysosomal 34kDa, V1 subunit D)
- atp6v1e1 (ATPase, H+ transporting, lysosomal 31kDa, V1 subunit E1)
- atp6v1f (ATPase, H+ transporting, lysosomal 14kDa, V1 subunit F)
- atp6v1g1 (ATPase, H+ transporting, lysosomal 13kDa, V1 subunit G1)
- atp6v1g2 (ATPase H+ transporting V1 subunit G2)
- atp6v1g3 (ATPase, H+ transporting, lysosomal 13kDa, V1 subunit G3)
- atp6v1h (ATPase, H+ transporting, lysosomal 50/57kDa, V1 subunit H)
- LOC100488346
- tcirg1 (T cell immune regulator 1, ATPase H+ transporting V0 subunit a3)
- tmem94 (transmembrane protein 94)

GO term: ATPase-coupled monoatomic cation transmembrane transporter activity
Enables the transfer of a solute or solutes from one side of a membrane to the other according to the reaction: ATP + H2O + cation(out) = ADP + phosphate + cation(in).
Identifier: GO:0019829
Synonyms: ATP-dependent cation transmembrane transporter activity; cation-transporting ATPase activity
Parent terms: is a monoatomic cation transmembrane transporter activity; is a active monoatomic ion transmembrane transporter activity; is a ATPase-coupled transmembrane transporter activity
Child terms with annotated genes: P-type calcium transporter activity (10); P-type proton-exporting transporter activity (2); P-type sodium transporter activity (5); P-type potassium transmembrane transporter activity (5); P-type magnesium transporter activity (1); proton-transporting ATPase activity, rotational mechanism (23); P-type monovalent copper transporter activity (2)
